Organism: Danio rerio
Source: ZFIN single-gene phenotypes, by affected structure or process
Aspect: biological process

Genes whose perturbation gives this phenotype (16):
- ambra1b: (decreased process quality) WT + MO1-ambra1b ZDB-PUB-130201-15; (decreased process quality) WT + MO2-ambra1b ZDB-PUB-130201-15
- vmp1 (vacuole membrane protein 1): (process quality) vmp1<jt3/jt3> (RW) ZDB-PUB-190919-1
- lama2 (laminin subunit alpha 2): (increased occurrence) lama2<teg15a/teg15a> ZDB-PUB-210928-11
- rragca (Ras-related GTP binding Ca): (decreased occurrence) rragca<xu087/xu087> (WIK) ZDB-PUB-210603-33
- stk11 (serine/threonine kinase 11): (disrupted) stk11<hu1968/hu1968> ZDB-PUB-170806-4
- snap29 (synaptosome associated protein 29): (disrupted) snap29<sa13359/sa13359> ZDB-PUB-190206-10
- washc4 (WASH complex subunit 4): (decreased occurrence) WT + MO1-washc4 ZDB-PUB-180717-4
- tango2 (transport and golgi organization 2 homolog (Drosophila)): (increased occurrence) WT + MO2-tango2 ZDB-PUB-250109-57
- ambra1a: (decreased process quality) WT + MO2-ambra1a ZDB-PUB-130201-15; (disrupted) AB + MO1-ambra1a ZDB-PUB-200426-25; (decreased process quality) WT + MO1-ambra1a ZDB-PUB-130201-15
- fbxo32 (F-box protein 32): (disrupted) WT + MO3-fbxo32 ZDB-PUB-160204-3
- rptor (regulatory associated protein of MTOR, complex 1): (increased occurrence) rptor<au93/au93> (AB) ZDB-PUB-240322-2
- bag3 (BAG cochaperone 3): (decreased process quality) bag3<mnu10/mnu10> (TL, TU) ZDB-PUB-201009-7
- epg5: (disrupted) epg5<ia31/ia31> ZDB-PUB-190227-20
- vcp (valosin containing protein): (decreased occurrence) WT + MO4-vcp ZDB-PUB-180717-4
- vps11 (VPS11 core subunit of CORVET and HOPS complexes): (increased occurrence) vps11<w66/w66> ZDB-PUB-130708-44
- dnajb6b (DnaJ heat shock protein family (Hsp40) member B6b): (increased occurrence) WT + MO1-dnajb6b ZDB-PUB-150414-8

Further genes annotated to more specific terms (3):
atp6v0a1a, atg7, atg5

Phenotype: autophagy
The cellular catabolic process in which cells digest cellular materials, such as organelles and other macromolecular constituents, or non-self materials such as intracellular pathogens. Autophagy serves to provide essential nutrients under conditions of cellular stress; or can remodel intracellular structures during cell differentiation.
Identifier: GO:0006914
Parent terms: is a catabolic process; is a process utilizing autophagic mechanism
Child terms with annotated genes: autophagy of mitochondrion (1); macroautophagy (5)
